Organism: Schizosaccharomyces pombe
Source: PomBase single-locus phenotype annotations

Genes whose perturbation gives this phenotype (1):
- mal2 (kinetochore protein mal2): mal2-1 (amino_acid_mutation, Not assayed or wild type, cell growth assay) PMID:8887647

Phenotype: normal growth on nocodazole
A phenotype in which vegetative cell population growth is normal (i.e. indistinguishable from wild type) in a medium containing nocodazole.
Identifier: FYPO:0001975
Synonyms: normal cell population growth in presence of nocodazole; normal cell population growth on nocodazole; normal vegetative cell population growth on nocodazole
Parent terms: is a normal vegetative cell population growth
